spinal muscular atrophy
Homo sapiens, GenCC gene-disease validity submissions

Identifier: MONDO:0001516

Genes (2):
- RBM7 (RNA binding motif protein 7): moderate (autosomal recessive, PanelApp Australia) PMID:27193168
- SMN1 (survival of motor neuron 1, telomeric): definitive (autosomal recessive, Myriad Women's Health)
